AICDA (activation induced cytidine deaminase)
Homo sapiens, TransmiR v3, ChIP-seq

Level 1: binding at a predicted promoter (9):
hsa-mir-6724-4, hsa-mir-3648-1, hsa-mir-3648-2, hsa-mir-10396a, hsa-mir-10396b, hsa-mir-6724-3, hsa-mir-10401, hsa-mir-6724-2, hsa-mir-6724-1
